Organism: Homo sapiens
Source: Harmonizome dataset NURSA Protein-Protein Interactions
Set type: interacting protein
Association: protein-protein associations by co-occurrence of proteins in complexes recovered using IP-MS
Measurement: protein complex by immuno-precipitation followed by mass spectrometry

Genes (12):
RAB5C ATP5F1B RTF2 XXYLT1 HS3ST3A1 PFAS H2BC13 MYL12B ATP5F1A VDAC1 PHB1 TMEM109

Gene set: HIST1H4A
histone cluster 1, H4a. Histones are basic nuclear proteins that are responsible for the nucleosome structure of the chromosomal fiber in eukaryotes. Two molecules of each of the four core histones (H2A, H2B, H3, and H4) form an octamer, around which approximately 146 bp of DNA is wrapped in repeating units, called nucleosomes. The linker histone, H1, interacts with linker DNA between nucleosomes and functions in the compaction of chromatin into higher order structures. This gene is intronless and encodes a member of the histone H4 family. Transcripts from this gene lack polyA tails but instead contain a palindromic termination element. This gene is found in the large histone gene cluster on chromosome 6. [provided by RefSeq, Jul 2008] (NCBI Entrez Gene Database, 8359)
Link: http://www.ncbi.nlm.nih.gov/gene/8359
